Curated Gene Ontology annotations of one organism
Evidence codes: ISS sequence or structural similarity

ATP hydrolysis activity (molecular function, GO:0016887)
- Q964E0 (Actin, cytoplasmic): enables, ISS

Organism: Biomphalaria tenagophila
